Transcription factor: USF1 (upstream transcription factor 1) (part 2 of 4)
Species: Homo sapiens
Database: TFLink, small- and large-scale evidence

Targets, continued:
NDRG4, SEMA5B, RHBDL1, EMP1, MAP4K3, RPAP2, CXXC4, MRC1, TCEAL2, TECPR1, MARCHF6, LINC03042, ADGRG1, ACSL1, ZSCAN5A, C1QTNF6, ADORA2B, PTK6, AASDHPPT, FAH, CDKN1A, CMTR2, GPR55, ZBTB8A, GET1,
PEAK1, VCPIP1, AMIGO3, CCL25, INTS7, CAB39, BAZ2A, MXD4, PHYHIP, EFNA4, REXO5, KCTD9, CCER2, DNAJB5, DGLUCY, H2AC25, LPIN2, MMP17, APOBEC3F, ZFR2, ZBTB44, SLC5A5, ERAP2, MAVS, PRAP1,
CYB5D2, THAP6, CDCA5, DOCK3, BAZ1A, DHCR7, RBM19, CCDC180, SREBF2, MED15, ASB7, GFRA2, C4orf50, COP1, TMEM178B, NOG, TMEM14A, FUBP3, ARHGAP1, NDUFB8, AP2B1, RPS24, AP1G2, ARHGAP24, TMCO1,
EFCAB10, PAGR1, CDKN2D, SPARC, ALKBH1, C15orf40, NIT2, S1PR1, WHR1, GRB2, ERI3, TAF1D, SYK, DIAPH1, HARBI1, TPSD1, CDC37, SEC16A, KPNA5, QTRT1, USP16, ARMC5, CCDC82, PEDS1-UBE2V1, ST8SIA3,
SARAF, SPACDR, C1orf52, TTPA, RPS19, NRAS, RNF14, DEF6, RNF149, CDC37L1, KCNIP1, PRR35, TMBIM1, TROAP, PTPA, INPP5A, RDH13, S100A2, CNBD2, ZC3H12A, XPR1, PCDH7, COL1A1, SLC38A3, ZNF628,
HAS1, HSD17B8, BBS2, UFSP1, RBM45, NDUFA11, CCDC167, EXOSC7, TMEM167A, GDNF, PAPPA, PEX3, ZNF383, ZNF143, LEF1, SCML2, LRRC28, MBD2, RAB19, IL2RB, SLC7A7, PDIA4, ATP1A1, METTL16, POLG,
MAN2B1, EFHB, IGHV1-3, DMKN, HDAC4, ZNF608, TSPAN18, TMLHE, CYS1, BZW2, TNIP1, SP8, RACGAP1, DYNC2H1, USP6NL, SLC16A3, HTRA3, NGDN, FGFR3, ZXDC, CRYZ, KCTD14, CECR2, ZNF620, OLIG1,
AQP10, SLC35A1, CLINT1, MIER1, RELN, ITPKC, ANKRD40CL, C1orf35, ACTR1A, FADS1, AKAP19, TSN, DESI2, MRPL20, CFAP418, HSCB, UPB1, SLC17A5, ZNF564, UBAP2L, REEP5, EIF2S1, TASOR2, PIH1D1, HNRNPA1,
ICA1L, USP7, FLAD1, KCNC3, TRDMT1, YAP1, ZNF880, TREX1, TLL2, MARCKS, FAM161A, MRPL54, FBXO25, SRP68, REPS2, PARP6, MID1, MIEN1, VSIR, CFLAR, FAM229A, CCDC134, CYBC1, TRIM39, POLR1C,
KTN1, PBX2, ULK4, ABCF2, HBS1L, DLX5, SOCS7, PEDS1, PLGRKT, SLAIN1, NOA1, NRROS, FAM133B, PAWR, ZNRD2, TLCD2, EXOSC3, DRC7, CFAP263, PLEKHM2, H2AZ1, ITGBL1, LZTFL1, CLPB, PDE4B,
NSD3, KRCC1, MYBBP1A, RPL3, SLC25A36, TOMM6, SOD1, PPM1B, GATA4, H2AC21, DET1, EMX1, SWSAP1, CORO7, DENND4A, BMI1, PARVB, FUT5, ANAPC4, RCAN1, ZDHHC22, ZNF680, AXIN2, CD320, ANAPC13,
CASTOR1, ARMH1, CILP2, CRAT, HEG1, MPO, ZNF419, MAPK1, SNX29, LARP4, PCBP3, YPEL3, WBP11, P2RY2, PID1, CPED1, FOXB2, EXOC4, HSPE1, PAN3, RPS10, CENPF, CDC25C, SLC30A5, RPL39,
KLHL28, TPCN1, PHLDA3, SEMA4B, RPS6KL1, AEN, MTARC1, C18orf54, SH3BGRL3, ATG4D, DUSP21, GAB4, LRRC41, CLSTN2, MAP3K9, SYNDIG1L, ATP2C1, PPIL6, RBMXL1, GDF5, LYL1, RASD2, TOR2A, LDOC1, CHAF1B,
NPIPB2, MGA, SNAP29, BUD31, NTPCR, SLC45A2, HPRT1, INHBE, MYO5A, MRM2, TTC23L, GIGYF2, PDLIM4, DLC1, SNX3, LCMT2, CRACR2A, SMIM20, ZNRF1, ANKRD29, ABHD3, ZNF185, SLC25A19, GALNT18, TIMMDC1,
HSPA8, TFF2, EPOR, GLIPR2, ARHGAP31, TMEM150A, RCL1, PKN3, GRPEL2, TATDN3, CACNA1E, CAMSAP2, PRELID1, TMEM175, MTCL2, PIK3C2B, ZFP92, GID8, UNC93B1, GGPS1, LRRD1, HIGD1A, WT1, ZNF567, SERPINI1,
PLS3, DBNDD1, MAP1LC3B, CWC15, C11orf91, AGPS, CCDC163, RASSF10, OBP2A, MYO9B, GTF2I, DDO, AP3S2, BARHL2, GSAP, IGLV3-32, PLD3, CSNK1A1, ARGLU1, PDS5A, OMG, DYNLRB2, DECR2, H2BC5, DLG2,
PLAAT2, SLC27A2, METTL25, VCF2, GNPTG, KRR1, SATB1, ERCC6, LHX6, L3HYPDH, ZNF788P, RBPJL, COX7C, YAF2, KDM2A, NFE2L3, KCMF1, HLX, CDC20, SAMD4A, C19orf73, TMEM255B, PDRG1, ANP32B, RBMS2,
LIPC, CFAP97D2, ACSM5, TMEM200C, GID4, SMIM13, USP14, NR2F1, KLHL25, SNRK, MTMR3, IFRD2, ARHGAP6, NXT2, SLC22A31, IAH1, IL20RA, SPA17, SCGB3A2, MLKL, ZNF250, ZNF711, APBB3, KCNH5, DRGX,
NCKAP5L, DTX4, STON2, PI4K2A, MEF2D, EIF3K, MBNL1, SETD9, ING2, COA7, MED30, EMILIN1, FAF1, CRTC3, SPTBN1, CLSTN3, GCDH, CEMIP, PHLDA2, CLCN4, TFPT, ZNF528, DCXR, GARIN5A, MATN2,
PIN4, EEF1AKMT3, CCDC9, CEP83, HPN, ACAP3, APEH, EXOSC2, NOP14, PSKH1, RASSF3, MDS2, DNAJC17, B9D1, MSLN, STX18, METTL24, AIRIM, ZDHHC24, PTH2R, LARS1, LRIG3, LRRC57, CHMP4C, ERVV-2,
RB1, KRTAP4-7, TRMT1, APLP1, GHDC, PACS2, NRBP2, PNPLA8, GPRC6A, ZNF600, ATP6V0E2, OMA1, ABHD10, C22orf39, ZNF260, POMGNT2, RFESD, PDCL3, UMAD1, SSPN, CFAP92, CCDC171, NME2, VKORC1, POLB,
XDH, DOCK1, GALNS, NPTX1, ARMC8, RASGEF1C, DNASE1L1, KPNA4, CCPG1, GORAB, PLA2G4C, UMODL1, ADAM15, SFT2D1, FAM241A, VAPA, CARD10, DPH1, CD247, GP2, PVR, PTGDR2, AUTS2, ZNF681, ABHD11,
SRGAP1, SLIRP-OT1, ZNF471, MRPL21, BIRC2, EVI5L, JUNB, SP3, ZNF235, CCNB2, ADAD2, TRAF2, FCAMR, MCPH1, PRRX2, ESPN, DNAJC6, SLA2, MEIOC, MPHOSPH10, RTP3, YES1, IPO13, SETD2, BRPF3,
ATP5PB, CHMP2B, DNAJB1, PPP1R35, PLEKHA4, FBXL4, NEBL, DEDD2, SH2D7, IGLV3-27, PDHA1, ZFPM1, DNAH8, MORC4, IGF2BP1, LANCL2, JUN, SORBS3, TSPAN2, C1GALT1C1, KCNG1, AFTPH, MACO1, HOOK3, PLEK2,
ABHD18, TCEAL7, CHMP3, SAT1, CACNG6, MUC2, CENPK, CNN3, LIN54, COA3, AIM2, HELLS, OCRL, DYNC2I1, TRAPPC2, CLIC2, XK, HMGN4, ASPHD1, PHF7, SLC25A28, RPH3AL, TDRD3, TEAD2, OXR1,
ENO1, ZDHHC4, CCDC154, FAM227B, NR4A3, LYRM9, CSRNP1, ZNF665, RHAG, LOC400499, PLA2R1, OTUD6B, RIPK1, LHX1, USP49, ILF2, MTCP1, RHOBTB1, ARHGAP21, NDUFAF6, ZDHHC1, GGT1, TGFBR3, YPEL5, ARID3A,
ATP5MC1, PTPRN, RRAGD, HAS2, IFIT5, SEC31A, OLFM1, EGR4, UBAP1L, KIF1B, LZTS1, MCOLN1, PDE3B, GLE1, TMEM208, ANTXR1, CASP3, MIX23, SMIM29, MAST2, SORBS2, MAP2K3, RAN, TAF8, TMEM70,
ARL6IP6, ZNF525, KCTD15, NUDT2, STAT2, KLHL38, ENTR1, RARS1, ADAM22, PYM1, KIF26B, C12orf76, AP3B1, CCL20, MOB1A, RAP2C, PRKX, WDFY2, TMEM86B, PMFBP1, COPS8, PABIR3, GAB1, RFX1, UTRN,
SOCS2, TRMT10C, ZNF761, RNF4, ATXN1, CPQ, ZBTB47, EIF6, COPS9, PRSS57, ARMC6, FBXO7, ZNF442, CAPN5, RNF181, CHD9, ITGB1, HSPB2-C11orf52, LNP1, VSIG8, CALCOCO2, SDHAF3, GFI1, KDELR3, AGT,
GPC3, GALT, PATL1, RPL17-C18orf32, CDK12, TAF7, PLK2, ZNF875, KIAA1191, KIAA1671, CNPY3, PSMB1, AGA, SLC20A1, PLEKHO2, UVSSA, TINF2, LEMD1, NBL1, TBC1D10B, CDCA4, TNFRSF10D, SLC6A20, TLL1, RNF151,
YARS1, CEACAM7, MIF, BOLA3, REC8, NUP93, PIK3C3, F7, LNX2, OSMR, SOCS1, RHBDD1, STYK1, RPS6KA3, ZFYVE28, LYRM2, OCIAD1, MAST3, RAB5B, HTRA2, PIGH, MEOX2, PRSS56, THYN1, ATP10D,
CNGA1, SLC6A2, EIF2AK1, FIRRM, UBXN1, TMEM115, LPCAT2, FBXO41, GRPEL1, MED21, SWI5, CDH5, H2AC12, MIA2, RAPGEFL1, INAFM2, SELENOO, DNAH2, BMPR2, PDLIM1, CTNND1, ANKRD49, USP32, H3C1, CLTB,
PLEKHG4, DLST, PDCD2L, IL15RA, DDX5, DHRS12, CDK10, MAN2B2, KIT, SCARA5, EDN2, RUNX2, C12orf60, DZIP1, MID2, RSPH1, ATRAID, DOCK2, C1orf185, RPS29, FSCN1, RHEB, EPB41, PSMA2, MVB12A,
SPATS1, NR2C2, MSL1, RALGAPB, PHKG1, CDK18, VPS35, FANCL, DDB2, SLC37A1, PFDN1, CFAP68, TYK2, ADNP, MARK2, HMGXB3, LILRB3, NOL12, IRF2BP1, SERGEF, HYI, ZBTB12, SCMH1, PRNP, IFI35,
TRPM7, PPP2R1A, ZNF687, KIF17, PIGU, XPO7, MMRN2, ZNF596, PDZD2, ZNF672, DNALI1, POMGNT1, ERCC8, FNDC3B, SLC34A3, DAGLB, ZC3H10, ANGPTL6, TMEM200A, BICRAL, ABCF1, STUM, POLA1, ACSL6, MCEE,
THAP2, OTX1, CCDC102B, SHANK2, SPIRE2, XRRA1, SMPDL3B, CNNM4, ELFN2, TMPRSS4, CEP104, SELPLG, EREG, PFDN2, FAM193A, KIFAP3, RFT1, PSMB5, ABCG5, NR5A2, PYURF, VMA21, FAM120B, NFRKB, C4orf33,
BCL2L13, CCDC120, SHLD1, NUCKS1, SLC25A3, GLDC, TLDC2, PADI2, CARTPT, NATD1, SP110, HUNK, NSUN6, TRIM2, ZNF14, DLG1, DNM3, ANKMY2, COX6B1, CENPE, MBLAC1, RGS11, GRIA2, CDO1, BFSP1,
AP1S1, ARID1B, PDE7B, GFPT1, SBK3, CDH22, CLCC1, SIL1, CCSER2, CCNJ, USP30, MINDY4, SLC1A5, GCKR, AFG2A, BCL6B, UBE4A, PLA2G3, USE1, PPIL2, SPATA32, ZNF213, MEN1, ALDH2, SPATS2,
TMEM97, PSENEN, WDR89, PHF2, TOR1AIP2, VWA1, FAAH2, SLC2A6, DUSP3, EXTL1, PRKAR2B, DRD4, LPAR4, PERP, TSFM, AKIRIN2, UNC13A, TMEM18, SLC20A2, ANTXRL, YIPF5, RNF222, RFC5, RAB5C, DOK6,
ST6GALNAC3, CYP2U1, HMGCR, CCDC125, DUS1L, ZNF653, ALDH3A2, CASS4, ATP5MC3, PRKD2, SEMA7A, C1QL4, SDHA, ZNF792, FAM32A, HACL1, GLT8D1, COL7A1, TMEM9, BTG1, MT2A, LATS2, FAM228A, TM9SF2, EXOC6,
ANKRD55, FAM50B, NPC1, CYP2E1, ALOX12B, ABHD17B, CCK, NAB2, ZG16B, THBD, ANGPTL8, C22orf46P, GFUS, ZNF320, BMP1, NOMO3, ESYT3, UPF1, UBB, ENDOD1, POFUT2, CCDC14, CACHD1, PBX1, ANKRD54,
FAM178B, ZPBP, NPY1R, TFDP2, YPEL2, FDPS, KBTBD6, IFT56, MTBP, AEBP2, CNGB1, DDOST, RFX2, GPR6, LRRC17, MYRIP, NDUFA3, EHD2, RHOBTB3, TRBJ2-6, WDR83OS, ZNF436, SESN1, NUDT7, CPEB4,
PLIN5, DAO, ME3, PYGB, UBC, CHURC1, SNAP47, BAG6, SLC43A1, MED12L, PPIA, TGIF2-RAB5IF, PAK1, CIP2A, PLEKHG3, LIN28A, LAMTOR1, CDKN2A, LRRC43, ZNF512B, PYGO2, RASSF6, EEPD1, RPL35, GNLY,
PGBD4, STEAP1, SCPEP1, NAAA, FGF21, TPR, PABIR2, SLFN13, ZNF581, SMDT1, PRSS48, LAMP3, TLE1, CCKBR, ACY1, A2M, SCAMP2, ZNF461, SACS, MTA2, CACNA1A, BAZ2B, CDC45, SLC23A3, DDAH2,
JPT1, ARHGAP45, ZNF350, EMID1, ANKRD53, TRAFD1, PNPLA6, HOXC4, TNFAIP3, RNF115, ZNF813, ZNF440, LY6H, ICAM3, PCDHA8, AMDHD2, RHBDF1, DYDC1, TET3, IL13, DECR1, LXN, COMT, IFT22, LSM10,
SNX25, LUM, TIGD5, AHSA2P, POLR3A, TPM3, DSCAM, TKTL2, PITPNB, ZNF551, C9orf43, FOXD3, KLHL40, SNRPD3, TSPYL2, ACTL8, OSBPL11, EEF1AKMT1, CBLN3, MYL2, FOXO4, RNASEK-C17orf49, MAGED1, NOD2, HOXB5,
SQOR, SNX22, ISG20L2, SUV39H1, SMCO1, C18orf32, PHLPP2, MS4A15, SLC2A12, SMARCAD1, MOSPD2, CWC25, IL17RB, ATG5, TEX14, CRADD, IGF2BP2, CHUK, BAP18, MORN3, SLC25A17, MTA3, VTN, WSCD2, B4GALT1,
COMMD10, HMGN1, TTLL5, LRFN2, KIF3A, NIP7, TANC2, NUP210, DNAJB14, NCBP2L, LRP12, OTOF, NOPCHAP1, CGA, NEURL4, MMEL1, FANK1, PIGP, ELOVL1, SLC9A7, SPTLC2, CGRRF1, GTF2IRD1, TEAD1, PNMA6E,
ENO3, ELP3, HAPSTR1, SCAMP4, MARCHF5, FIMP1, FLT3LG, MYL12B, CCDC66, AFAP1, FBH1, RBBP4, ERH, ZNF785, DOK4, SPATA2L, NDST1, FDXACB1, TUBGCP6, CTNNA2, GTF3C5, HIPK2, ENGASE, CYP46A1, PYGM,
KLHL5, TM7SF3, PSMD3, CTSO, SLC25A32, PHRF1, SF3A3, FBXO32, TFRC, MROH6, TTLL13, DLAT, VPS26C, LRRC55, DBF4B, PECR, DUS4L, CYCS, COG3, ELOVL6, BCL2L1, PRORP, RIPK4, ARHGAP27, ENDOG,
SMG9, CD274, ZNF136, MGMT, ZSCAN12, PLLP, TMEM143, AVPR1A, TAF5L, CXXC5, EMP3, PEX5L, XRCC4, HERPUD2, C6orf62, KLHL14, AOAH, CDC42BPA, CHAC1, ID4, LHB, GRM8, CHD7, TSR1, MATN3,
RREB1, SUN2, TMED10, GRINA, HCFC1R1, ZBTB26, RASGRF2, SCN8A, OGDH, MCTS1, GSTZ1, CCDC183, PRAF2, PPCS, SMC5, WDR59, GDF1, CCNG1, TIMM17A, ASPH, EZR, SIGLEC12, GFAP, BMS1, SHARPIN,
ZNF45, CLMP, MAN1B1, CASP9, KCNAB2, FAM151B, MINPP1, IP6K1, MAP3K8, RETREG3, TERT, SLC7A2, SGSM3, SPTBN5, TAGLN, RRAS, ZNF470, GPI, AP1S2, UBASH3B, ADAM10, SREK1IP1, SMPD1, GRIN1, NAT14,
PCCA, PRKACA, PPP1R8, TBC1D19, ZNF784, EEF1A2, CAPN15, SHFL, C11orf86, LDLRAD3, PPP4R1, PPCDC, RFX5, DEAF1, COPG1, APCDD1L, AGO4, HPS5, FLVCR1, ANPEP, ELMOD3, PTER, TBC1D8, EYS, TXNDC11,
DDX3Y, ACKR1, TNFRSF18, LOXL3, RPS27, TNS2, IGLV3-22, PKP3, GEMIN5, DRAM2, CAMKMT, CACNB4, PLEKHH3, NARS1, MCTP2, TNRC6A, ZNF709, PNRC1, LOXL4, BTG3, ENPP7, DIPK1A, ZNF148, HDAC3, ENPP1,
TCEA2, TTF2, RCC2, NIPAL3, UCP2, AUH, PGAP3, DSP, CFAP184, SACK1D, OAZ3, SRD5A1, SEMA4G, CD248, SEC14L4, TIMM13, NUDT16L1, LRTOMT, TNFSF12, SACK1E, CALCB, LINGO1, CNTLN, MRPS25, LTC4S,
USP54, SCML1, MAP2K1, PAQR9, ADGRV1, UNC80, SCN9A, SYMPK, SMKR1, TBX20, ERRFI1, DPP10, RAD51AP1, NLRC4, P3H3, KRTAP9-8, DIP2A, ANKRD37, ZYG11B, MTURN, GPBP1L1, SAXO2, APBB1IP, BRF1, GSS,
SNTB2, NECTIN4, UGT1A5, NBN, SPOCK2, ANAPC1, RPUSD2, TP53INP1, RALYL, SCYL3, ECE2, PICK1, MT-ND4, CXCL1, ACAD8, TRMO, TMEM9B, DAW1, CAPN1, DHX32, UPF2, LEKR1, MAT2A, GTPBP8, C9orf78,
ZFAND6, MOGS, RSPH4A, DNAJC18, RWDD3, KCNT2, LUC7L3, FAAH, COL20A1, CASTOR3P, CPSF4L, DNAH6, CHERP, WNT1, MAEL, IFI6, CTDSPL2, PACSIN2, UNC13D, CSTF1, DNAJC25-GNG10, PSMD14, ASL, TRIM35, PSMD13,
CISD2, FGFRL1, RGS7, ITGA3, AP3B2, ABHD14B, CTF1, CCDC9B, JAG1, PPHLN1, ELF2, RNF123, SACK1C, SNX24, TMEM201, ISL1, SERBP1, NUP62CL, ATP5F1D, CEP72, H1-2, NOM1, NME5, AMER3, EXOC2,
ZBED4, USP33, DNAAF2, DPM1, DHRS7B, CPT1B, CAPN14, HERC1, CDCA8, MAP3K5, CCDC138, TPM1, KIF15, DEGS2, BTBD10, AHSA1, ACCSL, HDAC5, SLC7A8, PLOD2, GTF3C3, PCBP2, CNOT6L, VAMP2, CD82,
KLHDC7A, KCTD13, ERMAP, TIMM8A, PRDM8, TBC1D9, PIP5K1C, NSUN2, CS, C1D, ALDH8A1, TBX18, MLX, NLGN4X, GTPBP3, ITGA4, DNAAF5, MKNK1, KDM5C, PRDM6, RAB3B, GPSM3, IDS, CRIPAK, PMP22,
BRD2, C4orf36, KRAS, ENKUR, FAM8A1, ZNF316, SELENOH, BICDL1, CAMK2A, TIMM8B, MC3R, SNAP25, KPNA2, G3BP1, HOMER2, KLK10, NIPSNAP3B, NIPSNAP1, RFX7, QTRT2, IFI27L1, CPXM2, GFRA3, LCE1F, CKB,
ZBTB10, FAM13A, ZNF134, TSLIG2, C1orf174, CACNA1S, CFAP144, GATA1, MPP7, MICAL3, AHCYL1, MET, RTN4R, TMEM170B, SMAP1, WDR26, TDG, BMP6, NFATC3, CITED2, INSIG1, CALM1, C4A, ZNF667, VDAC2,
GTF2F1, ACAD10, PSMG3, STAT1, KCTD2, RWDD1, ELAVL1, NEDD8-MDP1, SEL1L3, RFPL2, ARHGEF40, THAP12, RSPRY1, OAF, MALSU1, YJU2B, ZNF100, SMYD5, C3orf52, KLF2, SYNJ1, TRIM32, DSC2, SH3TC2, TMEM184A,
PSMD5, NDUFA10, ACVR2A, SEH1L, RPL3L, MPG, RXFP1, FAM234A, MNT, CDHR3, MIMS2, PLCB4, CEP112, ACER2, GEM, SGPL1, PPP1R11, TM4SF20, ZFTA, TRIM29, ADAMTS19, CCR9, ITGB4, CCDC92, PLPP2,
TSPAN14, SMARCD2, EOLA2, YARS2, SUSD6, SLC25A42, RPS4X, AMIGO1, VPS72, SOCS5, RASSF7, NDUFAF7, ADRM1, PDIA6, GOLGB1, TMEM14B, ZNF254, TAFA2, THOC7, NAP1L1, STK36, LARP1, SYT7, MCMDC2, SOX18,
TRIM63, BUD23, ANP32A, EIF4EBP2, TMEM167B, DMAC2L, ZNF683, ZNF462, FBXO15, PSMA5, DNAJB6, ABLIM3, ALDH9A1, PCNP, MPPE1, ZNF24, RBP5, PFAS, AGFG2, PPP1R26, PAPOLG, IL12A, MBTD1, NPPB, SENP8,
DBP, FUNDC2, FKRP, SNAPIN, DNAAF10, WASHC2C, STX1B, ATP6V0B, GABRG2, RINL, LRRC37A, TNNT3, SLC38A9, OVOL2, TTBK1, PPM1J, KIAA0513, SH2D3C, SLC18B1, GAL3ST3, RAD54B, NPM2, REXO4, NSMCE4A, EVA1A,
MAPKAPK3, CENPO, SURF2, H2BC4, BSND, SLC26A11, FKBP3, LRRC10B, AMHR2, GPC4, ZBTB46, RANGRF, AHNAK, GRHL3, HADHB, PIGG, RARG, ZNF518A, S1PR3, PGAP4, STARD6, COPB1, RNF208, HEPACAM2, CCDC121,
HHLA1, ZNF704, IL4R, MIS18A, UBXN2B, QSER1, TMEM259, GALNT7, TAP1, TNIP2, PPP1R3E, SNX20, FBXW9, UBR4, CYB5R4, RNASEH1, FLNA, ESR1, DOK2, FA2H, ZNF543, FGF19, CNIH2, RLF, APEX2,
ZNF155, APH1A, DST, ZC3H13, UTY, CRYBG2, LEPROTL1, ABCB1, HIKESHI, MYF5, DYNC1H1, NUDT21, PRKCH, MTOR, LOC441493, CNOT12, IGHJ3, SPG21, SH3PXD2B, QPCT, SETBP1, RIOK3, PDLIM5, ESD, ARF1,
MTREX, CTHRC1, SLC2A7, TRPM1, PIWIL1, AAR2, KIF2A, LRRC8A, CLCF1, LYRM7, HOXA3, CUL7, ATG2B, PIP5K1B, CD44, ATP6V0D1, TMEM87A, RAB11FIP3, RAP1B, TAB1, CYFIP1, DNAJC9, TRIP12, RBP4, HTR3A,
DNAJC12, TRIM15, GRIA4, CRYBG1, PCGF2, GVQW3, TSPAN13, INSYN1, MNMIP1, GPR137, PLCD1, BAIAP2, TPD52L2, KIF20A, TRAF7, MYOZ3, STON1, HLA-DMA, RRS1, SYNE4, NCR3LG1, AOPEP, ABLIM1, PSPC1, PURG,
GALC, BRD4, RAB8B, OTULIN, KCTD5, C1S, SYNM, GAN, TBPL1, THAP8, GH1, PPM1H, SAFB, NOTCH1, DKC1, NUSAP1, CRISPLD1, UBP1, LMNTD2, ESCO1, NREP, TYROBP, SHC1, TSPO2, TEX48,
HYCC2, PDCD7, BIK, MPRIP, TMEM82, VRK2, CHMP1B, VEZT, PSMB7, AP1G1, MZB1, VPS18, MRPL33, NQO1, STK33, KRT80, TARBP2, CEP250, RAC2, SLC7A5, RRAD, H1-0, SPIB, MGST2, BCL2L10,
MTMR6, ADAM8, INTS13, FOXN2, ADAMTS18, CXorf38, VASP, SEPHS2, ATP13A2, MMP24OS, DOCK10, ERCC3, EIF3B, E2F1, RBM39, IRGM, PRRC2B, N4BP2L2, TRDJ2, FBXO30, DDR2, RBM8A, TFCP2L1, SAMHD1, STEAP2,
RNF43, STX16-NPEPL1, LLGL2, CCDC159, RPS6, KRTAP10-4, ANTXR2, PIMREG, CMTM7, WFDC10A, GABRB1, DCDC2, TCF12, EIF2AK4, LDB2, OSTM1, ITGA7, WLS, CDCA7L, SYT6, CLXN, MBP, YIPF7, TMC8, SLC33A1,
SRP14, SLC25A38, AJM1, MRPL50, STAT5B, IL37, SLAMF8, MSH3, AGPAT1, RAB11A, LRCH3, CCNL2, RBL1, ZNF559, F12, NEK3, NRGN, RTN4, ZNF573, TDP2, MOB4, DAZAP1, DCUN1D5, CSAD, CR1L,
MUC15, CLIP4, NRL, TMEM272, TRAP1, RPS23, MARCHF2, EFCAB5, ZNF524, ZNF169, CMBL, KLHL23, FAM171A2, ABCB9, TRIM72, MYL12A, TLR4, GSDMC, TICRR, ZNF417, DGKD, MDGA2, BRD9, UBR1, AP1AR,
TBC1D13, PUM1, TMEM114, TIMM10, DENND6B, SLC38A4, FGF11, FSAF1, HOOK1, FTCD, KANK4, INPP4B, ROMO1, DNASE1, CDIPT, ASPDH, C16orf96, CALM2, ABHD4, ZNF780B, SLITRK5, FRMD4A, EIF3H, NECTIN2, HACD1,
ITGAV, PER3, ZNF26, CD164, FOXO6, IGF2BP3, ARSD, APTX, WWP2, LDLRAP1, GARS1, APBA3, PPP1R15A, GLRX3, PRRC2A, ZNF37A, PM20D2, ZNF132, SELENOK, IGLV2-23, ACTR3C, HLA-G, SCO2, GLI1, PELI3,
PPP1R12C, MT-ND2, E2F7, MT1B, CEMP1, LOC645967, SLC16A7, GTF2A1, TMEM60, SUDS3, PGM3, TSEN2, WDR46, RPL24, TMEM165, CMTM4, ZNF439, CD6, LACTBL1, CRTAP, BTBD9, PMVK, DENND11, ZNF821, SLC28A1,
TFAP4, WBP2, NXF5, ACTBL2, TBX4, STX10, TMEM59, TMX3, MTF2, ULK2, PLA2G4D, TIRAP, GXYLT2, CRY2, GLRX2, SERPINB6, TOB1, ACTB, UCP3, OR4D2, SBNO1, ANGPTL7, MARK1, ATG16L2, PCYT1A,
GREB1, NUP50, TMT1B, METTL21A, AQR, GOLT1B, UBE2F, SCRN2, DAB2, ANKRD9, SIRT1, NBDY, TBX2, LSM2, PJA2, TUBB4A, CNOT3, SRP9, JAM3, RANBP3, REEP2, NAT9, KLHL41, UBAP1, KCNK7,
FAM20C, MLF1, GRHL2, KCNJ11, UTP20, NUB1, FAM20B, MLLT1, TRAPPC11, COL17A1, RAB11FIP5, SFMBT1, TMEM120B, NCAM2, CLNK, PTPRM, HUWE1, PPP4R3B, SOAT1, APBB2, EXTL2, CCDC126, TCEAL4, FANCM, NUPR1,
TOMM5, IL27, CBFA2T3, WWC2, MRPL27, NDUFB3, AP3M1, LDHC, MYT1L, UPK2, ADGRB2, PRR3, CREB3, CDC14B, NUDCD2, ZNF780A, COBL, CPSF7, PNRC2, MAPKAPK5, KRTAP5-2, MLLT3, ZNF234, CPOX, FNIP1,
ISX, CCN6, MRPS11, POLR3G, ACBD3, MRRF, NCKIPSD, MAN2A1, BICD2, RHOF, MYD88, CD79B, GATD3B, ABI3, DHTKD1, NXF1, PEX19, SENP7, AMOTL1, C1QL3, TSNAXIP1, MTMR10, NME7, LRIG1, ABCC2,
MATCAP2, POLD4, MTARC2, PCNX1, HSBP1, TRAPPC8, CRISPLD2, TWIST1, PUS3, HELZ, PTGER1, SEMA4C, ABHD14A-ACY1, GPRC5C, SYT4, NEMP1, TSPAN33, LMAN1L, ZNF101, ASS1, PCIF1, ZCCHC18, CEP85, SDAD1, PIAS1,
KRT4, PAFAH2, QKI, BCL10, TXN, CASZ1, GCNT1, PIK3AP1, EEF1E1-BLOC1S5, HERPUD1, SEL1L2, CITED4, CENPBD1P, COBLL1, ALKBH8, GPX3, GINM1, EMC8, FAU, RSBN1L, CDH15, ZNF135, ATF1, NDUFAF2, ATXN2L,
PXN, STRADA, DKK1, OGA, ADCY6, SAP30BP, CCDC93, UBAP2, KCNE2, RIN2, HOXA5, FBRS, PRR5, ADTRP, RING1, ZNF395, ZNF331, CD47, ARID5A, RPL30, PPM1A, NPAS2, RCOR2, INTS6, SLC35F2,
PRR4, CCL15-CCL14, SORD, LRFN4, PTAR1, ZMYM1, THRAP3, CHIT1, CFAP20DC, EFR3A, EIF1B, CCN3, LTA4H, SLIT2, TRIAP1, MECOM, EEF1B2, MAPRE1, BIRC5, ZNF544, NFKBID, ADIPOR1, TCEAL3, RDX, TTC38,
CCDC59, EIF2B4, GPATCH8, BORA, NDUFS2, ARHGEF4, SF1, ZNF273, MESD, PIGC, MRPS24, NABP1, MFNG, ZC3H12C, TMEM145, YY1, HIPK3, GNS, CHMP5, DRAP1, HJV, SLC25A5, SMAD9, ACCS, SCAF11,
NPRL3, ANKRD26, LIN52, MGST3, PRKDC, SPMAP2L, ATP6V0E1, EGR3, TGM5, DUSP5, CLCN7, SPNS3, FAXC, NCOR2, ISCA1, KCNK5, TYMS, EXOSC5, EFEMP2, LYG2, SSH1, NEUROD6, RHPN1, IMMP1L, MUS81,
PAICS, IRAK4, NME6, MBNL2, SHISA5, MAP2K7, EPS8L2, MAPRE3, BTBD6, ALG11, DHFR2, MAU2, C2orf15, ATL1, ZNF578, OGN, ABCA2, USP9X, BATF2, STOM, RTBDN, HAPLN1, ANKRD34A, ZNF286A, MEMO1,
PRR23C, ISM1, RPL18A, ZNF766, CYB5B, FSIP1, ZNF8, PDZD11, RGS12, NOC2L, LUZP1, CCDC124, TMEM234, SLC6A6, PTPRS, DUS3L, EXT1, FAM53A, P2RX7, NOL8, BEST1, RAB3A, PLAAT4, ENTPD2, NEK2,
ZFHX3, TTC12, RHBDF2, PLSCR2, RET, HHATL, VAMP4, ITGAM, STAG1, DCK, KREMEN1, RBM6, CSRNP3, TG, ROBO4, MORF4L2, EGR2, NUDCD1, USHBP1, LYPD6B, GJC1, SOFU1, SPART, RIMS2, FEZ2,
ATP6AP1L, KCTD6, IL34, ZNF28, OGFR, DYNLT2B, SNX18, HIGD2A, TRIOBP, AANAT, RAD51B, SAAL1, UQCC1, CNOT2, LY6D, RPL23, PIK3R2, FARSB, FBXL7, HEY2, SMIM26, ERGIC2, HS2ST1, KRTAP10-1, MTIF2,
PCNX3, SASH1, FAM171B, RIBC1, PRMT1, PPP3CB, GYPA, F11, C10orf55, BTAF1, DYRK1A, CUX2, HOXD8, SYDE1, VDAC3, HAND2, SNAP91, SLC38A2, DISP3, NBPF3, GCSAM, ZNF200, NMBR, KNG1, CFAP65,
TP73, TWSG1, TMPRSS12, APLNR, DNAJB2, ZMYM3, CWF19L2, PCGF6, PDCD6IP, RP9, OBSL1, PLXDC2, HILPDA, IPO5, INPPL1, SPSB2, NOVA1, CXCL13, SCG5, MED18, ITGA5, RBM15, STK38, PANO1, POP4,
LGALS3, TMEM192, PRPF18, ANKRD20A4P, STMND1, HPCAL4, OTOA, ELOVL5, ZNF532, ABCG1, PPWD1, ENTPD3, AP5M1, AGFG1, CHCHD2, MAP3K4, ANGPTL2, INIP, LGALS1, ADAMTSL2, WDR1, BLCAP, CBLN2, PSTPIP1, CELF6,
MED25, PGM2, GALNT12, SHPRH, ENY2, NEK9, FAM107A, TM2D1, CSMD2, DHRS7, EIF4A2, VPS37B, ANKRD13B, RHBDL3, RNF213, FAM182B, PTTG1IP, SLC2A3, SORCS1, IQCN, C2CD3, RNF224, TMEM109, SNTA1, MRPL51,
ASTE1, CGB7, EXOC3L4, OPA1, SERINC5, SYN3, RPS6KC1, INF2, SPCS3, INTS5, GLP2R, PIH1D2, RO60, GTF3A, PIAS3, HID1, MCM5, RPL11, MED28, SARS1, UIMC1, HCLS1, PIGA, C14orf119, UBL5,
PUSL1, SERTM2, RFX3, ST3GAL2, ASIC4, ZHX1-C8orf76, PKLR, NAA10, AGGF1, XRCC6, GK5, DZIP3, LYSMD2, NPTN, RPA2, INTS4, GUCY2C, AARS2, CNBP, PRF1, TMEM169, FGFR2, LRRN1, ZNF256, KPTN,
TMEM107, DERL1, GLRX5, UBE2V1, ADAMTSL5, TIGAR, HYAL1, EPS8L3, SCYGR3, RNF13, EIF2B1, MIA3, RIOK1, F2RL1, NDC1, CACYBP, SCARB2, ART4, PI4K2B, STK35, RRAS2, METTL23, AATF, EXO1, TRIP13,
WNT9B, RGS17, NSMCE3, STAR, INO80D, GPR143, LENEP, INTU, TMEM151A, SRFBP1, SBNO2, KCND2, CPD, RNF103, CLN6, NR1H2, PPP1R42, KCTD11, LRRCC1, CNOT8, SLC16A9, MCU, SEZ6L, NFE2L1, PHLDB3,
CMTM2, HEXIM2, SHB, EFNB2, GRB10, CDNF, AGPAT2, ZNF345, C11orf21, C8orf33, UBL7, FZD7, TTC9C, COQ7, ZSCAN16, ZMYND15, NPTX2, CSNK1A1L, HSPA4L, KDM1B, CPT2, NCOA1, ZNF347, CDHR1, ZNF865,
PACC1, ANXA7, STX7, FLI1, RMDN1, GAREM1, HOXC5, RPAIN, APC, ERGIC3, MRPL55, TMEM40, LCP1, SP140L, ONECUT1, NCALD, DNASE1L3, PRPF38A, SMC2, FCHSD2, SF3B2, TASOR, SUPT6H, ZNF648, PIEZO1,
SECTM1, PANK3, ZNF397, EML1, AMBP, PGAM2, CENPN, SLC25A10, SDF4, C1R, MST1, MEF2B, RHOH, GUK1, KAT2A, G6PC3, SPTBN4, FBXO10, SOHLH2, STMP1, LAMC3, SERP1, PARD6B, CALD1, MAN2A2,
SIPA1L1, MOB3A, AVEN, OPLAH, RAD9A, HSD17B6, CHMP1A, AGAP3, IDH3B, RBM18, RAD51AP2, ELOVL7, LOXHD1, MPP2, PPP1R3B, GRN, DNAJC4, CNIH3, TMEM232, CFAP20, B3GLCT, CAAP1, RHOA, NOXA1, C5orf34,
SUMO2, PER1, PPP3CA, PFDN6, CENPV, DENR, FASTK, CSNK1G3, CNOT1, REG4, RFC1, CRPPA, CCDC77, MFAP3L, CLNS1A, CHST11, ACTR2, MATR3, ZNF827, TCAIM, APBA2, EFCAB7, POLR1A, FZD4, ADA,
MYMX, GPKOW, ZNF281, GOLGA3, NAT1, GTF2B, TRMT2A, LMTK1, LRP3, ETFBKMT, C20orf173, MAIP1, PPP1R16A, RNPC3, TP53INP2, NCKAP1L, LEAP2, GAD1, RUSC2, CLEC16A, PSMD1, NINL, ZNF558, FBN2, PPP1R7,
OSGIN1, POU3F1, RAB4A, FABP1, KLC2, GADL1, RAB27B, PTPN13, ALG10, VPS37A, HOXD13, AIMP1, ZNF311, TOP3A, C15orf61, HMGB1, TZMP1, C9, PTRH2, TPRKB, CGGBP1, MRPS18B, DYNC2LI1, POLR2B, CSTPP1,
TALDO1, TRIQK, ATPAF2, LETM1, OXLD1, HSD3B7, ADGRE3, CALHM2, ARPC2, LCK, CACNA1G, TRMT9B, CXorf58, CHAC2, UBE2W, RBMS1, MAP4K5, SARS2, ATG16L1, TAL1, NF2, CHAF1A, TMPRSS6, PLEKHG2, PLEKHA2,
RAD51D, DCTN5, FBXW8, KCNK6, KHDC4, FLVCR2, RNF6, RLIG1, CHCHD7, RECK, LIMCH1, ATF7-NPFF, UPRT, IRF1, NUFIP2, SCARF1, TMEM248, SYPL2, TEKTIP1, GRM2, TCEAL9, ZNF10, ZGPAT, PSCA, TUBGCP4,
STRIP1, GNAO1, MOB3C, SLC25A53, AKAP7, ALDH1L1, FAM120C, ZNF852, GNRH2, MYPOP, TCEA1, RIMS4, SLC2A1, ZDHHC14, MDM4, STK3, ERBIN, FUT8, CRYBG3, KCNG3, ARHGAP8, TNFRSF13C, MON1A, CTCF, NR4A1,
WDR70, SCYL1, EML2, ZFHX2, PLRG1, ARSB, FRAT1, CARD9, LYN, SCGB1C2, SSH3, EFCAB12, ZNF670-ZNF695, ATP5F1E, UBA2, SBK1, CAGE1, ZP3, SLC66A3, SMARCD1, DSTYK, CD164L2, SLC22A2, ANKRD62, ARHGEF16,
CXXC1, KDF1, PTCH1, FXR1, ANKRD18B, CYTH3, ZNF845, RPL6, SPAG8, CBX6, ABRAXAS2, TAPBP, NPTXR, ZNF879, IRGQ, NPC2, SMAD4, CAMKK1, LRRC8C, PEF1, PLCG2, MDK, ZNF263, LRBA, DCAF15,
KRTAP1-4, STOML1, LIME1, RGCC, PACRGL, SKIC2, SMC6, ZNF211, FRA10AC1, LRRC24, ELK1, NXT1, KIAA0930, RPS8, NLRC5, ERCC6L, MRPS2, CUL4B, RAB7A, PRPF8, DONSON, FANCG, RER1, STRADB, AVPR1B,
IKBIP, PLAC8, HNRNPAB, CTSH, GNAI3, TANGO2, TIPIN, HSPA1B, EVA1C, CPEB2, IBTK, VSIG10L2, AQP5, TMC7, UBXN7, TMEM231, KEL, RAB8A, MTMR12, ZNF420, ORC2, TEX264, FBXO38, RAB17, PAEP,
LRP2BP, SLC51A, TCEANC, PML, KLHL2, ARHGAP5, CMAS, AP1B1, ZNF346, MED17, CNTNAP2, SLC25A29, ECHDC3, CDC6, WASHC4, NT5C3B, ZNF572, PRR11, PLEKHG4B, POLD2, GPC1, BUB1B, NIPA2, TRGV2, GPR156,
RNASEK, SHLD3, NPDC1, INSRR, LDLRAD4, CNTN2, BRD7, PNPLA3, ZNF589, INO80C, MRPL43, ZNF574, PTPN6, SPOUT1, GABRB3, ZNF398, FFAR2, PSMD9, ZNF599, XPOT, ZSWIM7, PRDM15, POC1B, POT1, CTPS2,
STMN1, TBL2, HEATR1, TRIM13, IL15, CTC1, CACNB3, VAMP1, EHMT1, KIAA1143, HMGN3, OSER1, LCLAT1, POPDC1, DLL3, RND1, TAAR6, CDYL, ZC3HAV1, TESPA1, CLCN5, ABHD14A, TMEM130, AUP1, TTC29,
CYSRT1, SNTB1, KAT5, TMEM237, VPS4B, FBXO17, NEGR1, ARHGAP44, COL6A1, DDX17, INTS1, CT45A1, FGF22, SDC1, CMSS1, SIGMAR1, TXNDC5, PIGBOS1, LURAP1L, PSEN2, TPD52, NFIC, NDC80, PSMA1, TNNI3,
TMED8, COA1, INTS14, NAT16, CXADR, KANK3, CNOT9, NUP37, SUCLG1, HMX3, SCAF8, MYH9, CD2AP, ARFRP1, APOM, TSPAN16, CPT1A, NDUFS4, NMD3, KPNA6, ESS2, PGCKA1, CCDC136, DNER, GSDMD,
GNA15, TMEM131L, CLEC19A, RASA1, INCA1, CXCR6, MAP2K4, SNRPA, MYO1B, SEC61A2, SNX10, RAPGEF4, SF3B5, ALDH3B2, SPG7, UTP4, TTC33, MICALL2, CST6, TXNRD1, ARLN, C1orf74, CYP4F3, CCL13, ELMOD2,
ZNF410, CHRM4, MINAR1, ZMAT2, RMDN3, CPEB1, SPATA17, FERMT2, ACP2, SLC34A1, SPHK2, METTL26, SPDYC, SLC25A44, HCRTR1, ARHGAP23, CDC42SE2, CASP6, SNX11, ATMIN, NAF1, RNF227, QRSL1, KANSL1L, LRRC36,
PYCR3, DENND5B, ZC3HAV1L, PDLIM2, GLRX, LRRC52, RHBDD2, LMBRD1, GJB2, RIF1, AGMAT, VASH2, CHD1, QARS1, NKAIN2, PRELID2, ACOT12, TTC16, PCDHAC2, FBF1, TARS1, TRERF1, ATXN2, PLAAT3, NT5DC1,
USH1C, CAPN7, SLC25A22, RPS15, GABRP, MGST1, AKAP8L, TGIF2, NDUFS7, NAALADL2, HNRNPH1, ATP5PO, TMEM62, NSUN3, CNEP1R1, CCNDBP1, ZC3H18, KIF2C, ZNF738, POLR3K, ZNF286B, SRCAP, ZNF485, SLC25A13, CFAP410,
ST3GAL6, BCKDK, CDKL5, LY6K, ZNF221, GNB1L, EIF4G1, CHD4, PER2, ARHGEF25, LRRFIP1, FAM221B, SLC12A6, SMO, GLCCI1, BCAS4, CDK2AP2, NEK6, ADGRE5, PRSS55, ZNF57, TBCC, SOX2, TDP1, CAVIN2,
ADH5, KLK15, NPR3, ZNF385C, NUDC, RNF141, CHD1L, PHAX, SPINK9, C8orf88, USP38, KRTAP5-11, PRR19, NUP205, KLHL26, TPI1, EIF1AY, RASSF1, ZNF781, PPIF, MBD4, SECISBP2, SFT2D2, KRT86, GRB14,
EEF1A1, ZFP91, MAOA, KIN, GLO1, TRAPPC3, ARHGEF38, SALL2, SOHLH1, PRDM16, INTS11, NLN, EPCAM, SH3RF1, FXYD6, UROD, UBE2Q2, CIMAP3, SMS, TP53I11, PEX7, CCL3L1, POLR1B, TOX4, NELL1,
ANKEF1, PROM2, PAXX, ZWILCH, WDR74, KIF22, PPIB, SNCAIP, ZNF280D, SLC51B, SON, OXA1L, CA8, LGR4, NMRK2, MYO7A, S100A3, BTK, THNSL1, PARS2, TRAPPC13, RNASE11, SYT13, WDFY3, ACBD4,
RPL23A, TTI2, HES4, DPM3, MSN, HVCN1, ZCCHC24, DDX6, FAT4, GGN, FBXL18, N4BP2L1, GOLGA1, TNFAIP8, FAABTP, EPB41L4B, FOXA1, KLHDC10, AGBL1, ZBTB33, UBE3C, NCR2, B4GALNT4, KANK1, INO80B-WBP1,
CEP126, ATP5MC2, ZNF264, UXT, CCDC33, B4GALNT1, RUVBL2, ACADSB, CLIP1, ZNF605, PTGR1, CDK13, PAIP2B, CES3, SYNJ2, FGG, DRC2, CTR9, SACM1L, MYSM1, ARSA, IFT27, ITM2A, NOD1, DHX30,
SHISA7, PPP1R14D, MFSD12, ROBO3, COPE, STIM2, CP, ASB5, TRIM23, TMEM209, FBXL2, ANGEL1, FANCD2, ALG2, RAB3IP, INTS15, COMMD6, BLOC1S4, TMIE, FSHR, SH3GLB2, RPLP2, SCOC, FASTKD3, NUDT1,
PTP4A1, HBEGF, USP28, WASL, FAM111A, TMEM138, AOX1, MRGPRG, AMZ2, ZNF107, BCL9L, B4GALT2, SF3A2, PSD, PLIN4, CYP4X1, CCDC177, HMG20B, SPIN3, MORC3, ATPAF1, SLC71A1, NDUFB6, SCX, MNAT1,
JRKL, PPP2R2B, URB1, FZD6, TJP1, KLHDC4, MCCC1, ATG12, DNMT3L, GGH, LGALS3BP, URM1, RRBP1, CTBP1, MANSC1, RRAGC, ROBO2, CKAP2L, DUSP28, CLASP2, PLAAT5, EME2, MAN1A2, ZNF284, BCL2L12,
DNAH7, NFATC2IP, GAL3ST2, SRI, ERBB2, FAT3, RIMS3, PDZD7, MCM3, ERCC2, SSBP1, ZFAND4, CCDC117, TRIM10, ACOT2, CXCL5, C2CD5, EIF2AK3, ERP44, KANSL1, IMPDH1, MTMR11, RTKN, SLC1A7, MAB21L4,
UBE3D, APLN, CFL1, E2F4, SELENOM, PAGE5, SAXO6, NIPBL, ZNHIT2, METTL3, LDAH, DDB1, PPRC1, SYNJ2BP, ZNF358, BRCC3, IKZF3, SYAP1, LYPD3, SLC7A6, ZNF248, E2F5, HINT3, UBE2L5, ZNF513,
MSL2, SH3BGR, RBM47, NFATC1, SFR1, CEP19, PSD3, ZBTB45, SFMBT2, TMEM43, SERINC2, C19orf47, CCDC107, RBM11, ZNF670, RHOG, TBCEL, RIMBP2, YIPF2, B3GAT3, CHRNA4, COL23A1, CD2, TSPOAP1, PKNOX1,
ENAH, MMS22L, USH1G, DPH7, DLX1, EDC4, PIGM, FUCA1, TMED1, CENATAC, ELAPOR1, GRAMD1A, PHAF1, FGFR1, CTNNA3, KRIT1, DIPK1B, GABRA6, SMIM15, HGFAC, SLC35B2, LBR, TNFRSF10A, CDYL2, THOC1,
SNX21, APPBP2, AMD1, ISL2, LUC7L2, KCNQ5, GALNT11, SETD1B, AP4E1, RASSF5, PPP1CB, FYCO1, PAK4, IFT70A, DOK7, BRSK2, SMAD5, CDCP2, PIK3CD, ZYX, MRPS16, PEX12, UCN2, THSD4, RHOC,
SLC16A1, ZNF839, ARG2, HROB, CYP3A43, COL4A1, ZBTB7A, XPO5, PEX2, NDUFS1, SAMD11, CABIN1, S100A16, NFIA, DDX27, RCHY1, TPSG1, REPS1, ZCCHC10, EXPH5, BDH2, ATP13A4, TBCA, ZNF597, CHMP6,
TAPT1, TXNL4A, LAMA5, GMPPB, SEMA6D, TRMT13, BBIP1, VPS36, UNC5CL, GRSF1, SZRD1, BRWD3, LRP8, SURF4, RHBDD3, ABCB8, UPK3BL1, POLR2M, KATNAL1, SDHC, DSG2, CFI, EGLN2, AGBL2, SACK1G
